GO term: gap junction channel activity involved in cardiac conduction electrical coupling
Species: Sus scrofa
Database: Gene Ontology annotations
Description: A wide pore channel activity that enables a direct cytoplasmic connection from one cardiomyocyte to an adjacent cardiomyocyte. The gap junction passes electrical signals between the cells contributing to cardiac conduction.
Identifier: GO:0086075
Parent terms: is a gap junction channel activity involved in cell communication by electrical coupling
Child terms with annotated genes: gap junction channel activity involved in atrial cardiac muscle cell-AV node cell electrical coupling (1); gap junction channel activity involved in AV node cell-bundle of His cell electrical coupling (2); gap junction channel activity involved in bundle of His cell-Purkinje myocyte electrical coupling (1)
Aspect: molecular function
Evidence codes: IEA electronic annotation

Genes annotated directly (1):
- GJA5 (gap junction protein alpha 5): enables, IEA

Further genes annotated to more specific terms (1):
- GJC1 (gap junction protein gamma 1)
